CORUM Protein Complexes
Organism: Homo sapiens
Source: Harmonizome
Proteins participating in complexes by manual literature curation

## DNA ligase III-XRCC1-PNK-DNA-pol III multiprotein complex
Genes: LIG3, PNKP, POLB, XRCC1

## Succinyl-CoA synthetase, GDP-forming
A heterodimeric enzyme complex, usually composed of an alpha and beta chain. Functions in the TCA cycle, hydrolyzing succinyl-CoA into succinate and CoA, thereby forming GTP. (Gene Ontology, GO_0045244)
Genes: SUCLG1, SUCLG2

## Casein kinase II (beta-dimer, alpha-dimer)
Genes: CSNK2A1, CSNK2B

## Cdk5-c-Abl-Cables complex
Genes: ABL1, CABLES1, CDK5

## Kir4.1-alpha-1-syntrophin complex, cortical astrocytes
Genes: KCNJ10, SNTA1

## FA complex (Fanconi anemia complex), cytoplasmic
Genes: FANCA, FANCC, FANCF, FANCG

## OCT4-SOX2 DNA-protein complex
Genes: POU5F1, SOX2

## Ubiquitin E3 ligase (DDB1, CUL4A, RBX1)
Genes: CUL4A, DDB1, RBX1

## LRP-1-Alpha-2-M-annexin VI complex
Genes: A2M, ANXA6, LRP1

## DNA ligase IV-Xrcc4-DNA-protein kinase complex
Genes: LIG4, PRKDC, XRCC4

## SMRT core complex
Genes: HDAC3, NCOR2, TBL1X

## Guanylyl cyclase, soluble (GUCY1A3, GUCY1B3)
Genes: GUCY1A1, GUCY1B1

## TRP1-G alpha-11-IP3R3-CAV1 signaling complex
Genes: CAV1, GNA11, ITPR3, TRPC1

## G protein complex (BTK, GNG1, GNG2)
A protein complex formed by the association of the Bruton tyrosine protein kinase Btk, which is implicated in mammalian X-linked immunodeficiencies, with the beta and gamma subunits of a heterotrimeric G protein. (Gene Ontology, GO_0070441)
Genes: BTK, GNB1, GNG2

## TEAD4-YAP DNA-protein complex
Genes: TEAD4, YAP1

## RNA pol II containing coactivator complex Tat-SF
Genes: CDK9, HTATSF1, NUCLEOLIN, POLR2A, SUPT5H

## RIAM-Rap1-GTP complex
Genes: APBB1IP, RAP1A

## Ksr1-Mek-Braf-Erk complex, EGF induced
Genes: BRAF, KSR1

## G protein complex (Btk, Gng2, Gnb1)
A protein complex formed by the association of the Bruton tyrosine protein kinase Btk, which is implicated in mammalian X-linked immunodeficiencies, with the beta and gamma subunits of a heterotrimeric G protein. (Gene Ontology, GO_0070441)
Genes: BTK, GNB1, GNG2

## Acinar cell-specific C complex
A protein complex that contains the homeodomain proteins PDX1, PBX1b and MRG1 (MEIS2) and is involved in the transcriptional regulation of pancreatic acinar cell-specific genes. (Gene Ontology, GO_0034978)
Genes: MEIS2, PBX1, PDX1

## Transcription initiation factor complex (TAF1, TAF5, TAF11, TAF12, TBP)
Genes: TAF1, TAF11, TAF12, TAF5, TBP

## TIM (TIMM23, TIMM50) complex, mitochondrial
Genes: TIMM50

## Gamma-secretase complex (APH1A, PSEN1, PSENEN, NCSTN)
Genes: APH1A, NCSTN, PSEN1, PSENEN

## AIF-CYPA-DNA complex
Genes: AIFM1, PPIA

## TIP49-TIP48-BAF53 complex
Genes: ACTL6A, RUVBL1, RUVBL2

## DNA ligase IV-XRCC4-AHNK complex
Genes: AHNAK, LIG4, XRCC4

## VEGF transcriptional complex
Genes: APEX1, CITED2, HIF1A, STAT3

## Prolyl 4-hydroxylase (alpha(III)-type)
Genes: P4HA3, P4HB

## YY1-Notch1 complex
Genes: NOTCH1, YY1

## RAF1-RAS complex, EGF induced
Genes: KRAS, RAF1

